Organism: Mus musculus
Source: Alliance of Genome Resources curated wild-type expression (part 1 of 6)
Aspect: anatomical structure

Genes expressed here (3439):
- Ncoa1: (TS23, RNA in situ); (TS28, knock-in reporter) PMID:24194600
- Zfp446: (TS23, RNA in situ)
- Gsk3b (glycogen synthase kinase 3 beta): (TS28, knock-in reporter); (TS28, RT-PCR)
- Sertad1: (TS23, RNA in situ)
- Mir214: (TS28, RT-PCR) PMID:20534588
- Rela: (TS23, RNA in situ)
- Kif13a: (TS23, RNA in situ) PMID:21267068
- Ndufa7 (NADH:ubiquinone oxidoreductase subunit A7): (TS22, RNA in situ) PMID:14681479
- Ccna2 (cyclin A2): (TS28, RT-PCR)
- Hes5: (TS23, RNA in situ)
- Dpf1: (TS23, RNA in situ)
- Cnih1: (TS22, RNA in situ) PMID:14681479
- Uck2: (TS22, RNA in situ) PMID:14681479
- Pla2g2c: (TS28, RT-PCR)
- Ankrd22: (TS23, RNA in situ); (TS27, RNA in situ)
- Tead2: (TS24, RNA in situ) PMID:8702974
- Bard1: (TS23, RNA in situ)
- Epha7: (TS22, RNA in situ) PMID:14681479
- Pou2f3: (TS23, RNA in situ)
- Rad54b: (TS22, RNA in situ) PMID:14681479
- Mir126a: (TS28, northern) PMID:18694565; (TS23, RNA in situ) PMID:21267068
- Rars1: (TS22, RNA in situ) PMID:14681479
- Glb1l2 (galactosidase, beta 1-like 2): (TS23, RNA in situ) PMID:21267068
- Pgam1: (TS22, RNA in situ) PMID:14681479
- Sorl1: (TS23, RNA in situ) PMID:21267068
- Gsc2: (TS28, RT-PCR) PMID:9598346; (TS23, RNA in situ)
- Tspan9: (TS23, RNA in situ) PMID:21267068
- Akt1: (TS28, RT-PCR)
- Gtf2a1: (TS23, RNA in situ)
- Yars1: (TS22, RNA in situ) PMID:14681479
- Pias3: (TS23, RNA in situ)
- Rhox4b: (TS23, RNA in situ)
- Arih2: (TS28, knock-in reporter) PMID:24194600
- Cldn7: (TS26, RNA in situ); (TS23, RNA in situ) PMID:21267068; 1 more
- Nbl1: (TS28, RNase protection) PMID:9831647
- Ogdh: (TS22, RNA in situ) PMID:14681479
- Ajuba: (TS23, RNA in situ)
- Phip: (TS23, RNA in situ)
- Gas1 (growth arrest specific 1): (TS22, RNA in situ) PMID:14681479; (TS28, RT-PCR)
- Ptms: (TS28, knock-in reporter) PMID:24194600
- Banp: (TS28, northern) PMID:10940556
- Jdp2: (TS23, RNA in situ)
- Fkbpl (FK506 binding protein-like): (TS28, knock-in reporter) PMID:24194600
- Yaf2: (TS23, RNA in situ)
- Traf3: (TS23, RNA in situ)
- Glrx3: (TS28, knock-in reporter) PMID:24194600
- Col3a1: (TS28, RT-PCR) PMID:34830270; (TS27, western) PMID:34830270; 1 more
- Rab5a: (TS28, knock-in reporter) PMID:24194600
- Pparg: (TS23, RNA in situ); (TS22, RNA in situ) PMID:14681479; 3 more
- Ifnar2: (TS28, northern) PMID:11154225; (TS22, RNA in situ) PMID:12466854
- Eno1: (TS22, RNA in situ) PMID:14681479
- Susd2: (TS23, RNA in situ)
- Pole3: (TS22, RNA in situ) PMID:14681479; (TS23, RNA in situ)
- Pdlim3 (PDZ and LIM domain 3): (TS23, RNA in situ)
- Clic6: (TS23, RNA in situ)
- Kyat1: (TS23, RNA in situ) PMID:21267068; (TS22, RNA in situ) PMID:14681479
- Gabrp: (TS28, RT-PCR)
- Skint10: (TS28, RT-PCR) PMID:18408721
- Fblim1: (TS23, RNA in situ)
- Arnt: (TS28, RNA in situ) PMID:9545558; (TS25, RNA in situ) PMID:12502753; 1 more
- Aard: (TS28, knock-in reporter) PMID:24194600
- Brca2: (TS28, RT-PCR)
- Lifr: (TS28, northern) PMID:8621407
- Clspn: (TS28, knock-in reporter) PMID:24194600
- Ldb3: (TS27, RNA in situ); (TS22, RNA in situ) PMID:14681479; 1 more
- Tdg: (TS22, RNA in situ) PMID:9794235
- Lgals3bp (lectin, galactoside-binding, soluble, 3 binding protein): (TS28, RT-PCR)
- Rab24: (TS28, knock-in reporter) PMID:24194600
- Gars1: (TS22, RNA in situ) PMID:14681479
- Hdac10: (TS28, knock-in reporter) PMID:24194600
- Cpz: (TS22, RNA in situ) PMID:14681479
- Mrap: (TS23, RNA in situ) PMID:21267068
- L3mbtl1: (TS23, RNA in situ)
- Pafah1b1: (TS22, RNA in situ) PMID:14681479
- Dusp9: (TS22, RNA in situ) PMID:14681479
- Zfp553: (TS23, RNA in situ)
- Acly: (TS22, RNA in situ) PMID:14681479
- Ca13: (TS22, RNA in situ) PMID:14681479; (TS23, RNA in situ) PMID:21267068
- Igf1: (TS22, RNA in situ) PMID:14681479
- Pcgf5: (TS23, RNA in situ)
- Rnf138: (TS23, RNA in situ)
- Il6ra (interleukin 6 receptor, alpha): (TS28, knock-in reporter) PMID:24194600
- Foxo1: (TS28, knock-in reporter) PMID:24194600; (TS23, RNA in situ)
- Gdpd1: (TS23, RNA in situ) PMID:21267068
- Mif (macrophage migration inhibitory factor (glycosylation-inhibiting factor)): (TS22, RNA in situ) PMID:14681479
- Fermt1: (TS28, RT-PCR) PMID:16876785; (TS28, northern) PMID:16876785
- Mcl1: (TS28, RT-PCR)
- Gpr20: (TS28, knock-in reporter) PMID:24194600
- Lima1: (TS28, knock-in reporter) PMID:24194600
- Fhod3: (TS28, RT-PCR) PMID:36627242
- Chrnb2: (TS22, RNA in situ) PMID:14681479; (TS23, RNA in situ)
- Brwd1: (TS22, RNA in situ) PMID:12466854; (TS22, RNA in situ) PMID:14681479
- Popdc1: (TS28, knock-in reporter) PMID:24194600
- Timp3: (TS28, knock-in reporter) PMID:24194600
- Mxd1 (MAX dimerization protein 1): (TS23, RNA in situ)
- Col6a2: (TS28, knock-in reporter) PMID:24194600
- Frk (fyn-related kinase): (TS28, RT-PCR); (TS23, RNA in situ) PMID:21267068
- Peli1: (TS28, knock-in reporter) PMID:24194600
- Bmp8a: (TS28, RT-PCR)
- Map2k2: (TS22, RNA in situ) PMID:14681479
- Wnt11: (TS28, knock-in reporter) PMID:24194600; (TS22, RNA in situ) PMID:14681479; 2 more
- Zmym5: (TS23, RNA in situ)
- Pck2 (phosphoenolpyruvate carboxykinase 2 (mitochondrial)): (TS22, RNA in situ) PMID:14681479
- Kcnk7: (TS28, RT-PCR) PMID:10206991
- Marveld2: (TS23, RNA in situ) PMID:21267068
- Bach1: (TS28, knock-in reporter) PMID:24194600; (TS23, RNA in situ)
- Celf2: (TS22, RT-PCR) PMID:27512039; (TS28, western) PMID:11158314
- Prickle1 (prickle planar cell polarity protein 1): (TS23, RNA in situ)
- Phc3: (TS28, knock-in reporter) PMID:24194600
- Mesp2 (mesoderm posterior 2): (TS23, RNA in situ)
- Med6: (TS23, RNA in situ)
- Ctnna1: (TS22, RNA in situ) PMID:14681479
- Zfp382: (TS23, RNA in situ)
- Alas2: (TS28, RT-PCR)
- Thbs1: (TS28, knock-in reporter) PMID:24194600
- Nr0b2: (TS23, RNA in situ)
- Ikzf1: (TS23, RNA in situ)
- Gsta4: (TS23, RNA in situ) PMID:21267068; (TS22, RNA in situ) PMID:14681479
- Aire (autoimmune regulator): (TS22, RNA in situ) PMID:12466854
- Uchl1 (ubiquitin carboxy-terminal hydrolase L1): (TS22, RNA in situ) PMID:14681479; (TS28, RT-PCR)
- Pkhd1l1: (TS23, RNA in situ)
- Prkag2: (TS22, RNA in situ) PMID:14681479
- Ube2e2: (TS28, knock-in reporter) PMID:24194600
- Got2: (TS22, RNA in situ) PMID:14681479
- Rbsn (rabenosyn, RAB effector): (TS23, RNA in situ)
- Pcp4: (TS22, RNA in situ) PMID:14681479
- Zfp64: (TS23, RNA in situ)
- Cnih3: (TS22, RNA in situ) PMID:14681479
- Ifnlr1: (TS23, RNA in situ) PMID:21267068
- Gm5648: (TS23, RNA in situ) PMID:21267068
- Phpt1: (TS28, knock-in reporter) PMID:24194600
- Sumo1: (TS28, knock-in reporter) PMID:24194600
- Macroh2a1: (TS22, RNA in situ) PMID:14681479
- Mapk6: (TS22, RNA in situ) PMID:14681479
- Tcf25: (TS23, RNA in situ)
- Zfp950: (TS23, RNA in situ)
- Vstm5: (TS28, RT-PCR) PMID:27683913
- Ptpn14: (TS28, knock-in reporter) PMID:24194600
- Ppip5k2: (TS28, knock-in reporter) PMID:24194600
- Hmga1: (TS23, RNA in situ) PMID:21267068
- Lmx1a: (TS23, RNA in situ)
- Krt6a: (TS22, RNA in situ); (TS26, RNA in situ)
- Fkbp5: (TS28, RT-PCR)
- Plpp1: (TS22, RNA in situ) PMID:14681479
- Rabl6: (TS28, knock-in reporter) PMID:24194600
- Gpx7: (TS22, RNA in situ) PMID:14681479
- Hoxc10: (TS28, RT-PCR)
- Ace: (TS28, RT-PCR)
- Dcaf4: (TS23, RNA in situ) PMID:21267068
- Syt8: (TS23, RNA in situ) PMID:21267068
- Lrrc8a: (TS28, knock-in reporter) PMID:24194600
- Gpd2: (TS22, RNA in situ) PMID:14681479
- Pgk1: (TS22, RNA in situ) PMID:14681479
- Lrp1: (TS28, knock-in reporter) PMID:24194600
- Srp9: (TS28, knock-in reporter) PMID:24194600
- Trim21: (TS23, RNA in situ)
- Zic5 (zinc finger protein of the cerebellum 5): (TS23, RNA in situ)
- Cdh6: (TS22, RNA in situ) PMID:14681479
- Enc1: (TS22, RNA in situ) PMID:14681479
- Elf1: (TS23, RNA in situ) PMID:21267068; (TS23, RNA in situ); 1 more
- Nudc: (TS22, RNA in situ) PMID:14681479
- Zfp14: (TS23, RNA in situ)
- Tmem222: (TS28, knock-in reporter) PMID:24194600
- Vps35: (TS28, RT-PCR)
- Mapkapk3: (TS23, RNA in situ) PMID:21267068
- Ddost (dolichyl-di-phosphooligosaccharide-protein glycotransferase): (TS22, RNA in situ) PMID:14681479
- Sp7: (TS23, RNA in situ)
- Sox2: (TS22, RNA in situ) PMID:14681479; (TS28, RT-PCR); 2 more
- Fgf9: (TS22, RNA in situ) PMID:14681479; (TS28, RT-PCR)
- Rnf180: (TS23, RNA in situ)
- Ppm1g: (TS28, knock-in reporter); (TS28, RT-PCR)
- Htr3a: (TS28, RT-PCR)
- Deaf1: (TS23, RNA in situ)
- Pde3a: (TS23, RNA in situ) PMID:21267068; (TS22, RNA in situ) PMID:14681479
- Liph: (TS23, RNA in situ) PMID:21267068
- Fbln1: (TS23, RNA in situ) PMID:21267068
- Dusp22: (TS22, RNA in situ) PMID:14681479
- Abcb1a: (TS28, RT-PCR)
- Gata6: (TS26, RNA in situ) PMID:8660897; (TS26, RNA in situ) PMID:9119112; 2 more
- Atf3: (TS28, RT-PCR)
- Rfpl4: (TS23, RNA in situ)
- Sptssb: (TS28, knock-in reporter) PMID:24194600
- Laptm4a: (TS28, RT-PCR)
- Arhgap5: (TS22, RNA in situ) PMID:14681479; (TS22, RNA in situ) PMID:17953485
- Mgat4a: (TS22, RNA in situ) PMID:14681479
- Creb3l3: (TS23, RNA in situ)
- Lgals1 (lectin, galactose binding, soluble 1): (TS23, RNA in situ)
- Neurod4: (TS23, RNA in situ)
- Arhgdib (Rho, GDP dissociation inhibitor beta): (TS28, northern) PMID:7512369
- Sphk2: (TS22, RNA in situ) PMID:14681479
- Tkt (transketolase): (TS22, RNA in situ) PMID:14681479; (TS28, RT-PCR)
- Large2: (TS23, RNA in situ) PMID:21267068
- Lmbr1l: (TS28, knock-in reporter); (TS28, RT-PCR)
- Bltp1: (TS28, knock-in reporter) PMID:24194600
- Zfp607b: (TS23, RNA in situ)
- Hoxa2: (TS28, RT-PCR); (TS23, RNA in situ); 1 more
- Tac2: (TS28, RT-PCR)
- Slc38a5: (TS23, RNA in situ) PMID:21267068
- Efnb1 (ephrin B1): (TS22, RNA in situ) PMID:14681479; (TS23, RNA in situ) PMID:21267068
- Elf3: (TS28, knock-in reporter) PMID:24194600; (TS23, RNA in situ)
- Csnk2b: (TS24, RNA in situ) PMID:8184654
- Etv6: (TS22, RNA in situ) PMID:14681479
- Rnf128: (TS23, RNA in situ); (TS22, RNA in situ) PMID:14681479
- 4921509J17Rik: (TS23, RNA in situ)
- Iws1: (TS28, immunohistochemistry) PMID:30208029
- Cenpo: (TS28, knock-in reporter) PMID:24194600
- Trim45: (TS23, RNA in situ)
- Nsun5: (TS28, knock-in reporter) PMID:24194600
- Plcg1: (TS28, RT-PCR)
- Zfp638: (TS23, RNA in situ)
- Cox15: (TS28, knock-in reporter) PMID:24194600
- Tbx19: (TS23, RNA in situ)
- Tbx2: (TS23, RNA in situ)
- Rbm24: (TS28, RT-PCR) PMID:25313962
- Gch1: (TS22, RNA in situ) PMID:14681479
- Ap4e1: (TS28, knock-in reporter) PMID:24194600
- Cldn14: (TS22, RNA in situ) PMID:12466854
- Trim16: (TS23, RNA in situ)
- Rnf25: (TS28, knock-in reporter) PMID:24194600; (TS23, RNA in situ)
- Tgfa: (TS28, RT-PCR)
- Vegfb: (TS28, RT-PCR); (TS28, knock-in reporter) PMID:24194600
- Phf14: (TS28, northern) PMID:22730381; (TS23, RNA in situ)
- Tgfb1i1: (TS23, RNA in situ); (TS24, RNA in situ) PMID:11437454
- Champ1 (chromosome alignment maintaining phosphoprotein 1): (TS23, RNA in situ)
- Atf1: (TS23, RNA in situ)
- Actc1: (TS22, RNA in situ) PMID:14681479
- Xbp1: (TS23, RNA in situ)
- Hoxb13: (TS27, RNA in situ); (TS22, RNA in situ); 1 more
- Ccr1l1: (TS28, RT-PCR)
- Nampt: (TS28, knock-in reporter) PMID:24194600; (TS22, RNA in situ) PMID:14681479
- Sox6: (TS28, RT-PCR); (TS23, RNA in situ)
- Lamp5: (TS23, RNA in situ) PMID:21267068
- Zfp30: (TS23, RNA in situ)
- Zfp27: (TS23, RNA in situ)
- Lamb3: (TS28, RT-PCR)
- Tshr: (TS23, RNA in situ)
- Glis1: (TS23, RNA in situ)
- Emp2 (epithelial membrane protein 2): (TS23, RNA in situ) PMID:21267068
- Pafah1b3: (TS28, RT-PCR)
- Cdx1: (TS23, RNA in situ)
- Tenm1: (TS22, RNA in situ) PMID:14681479
- Obox5: (TS23, RNA in situ)
- Nt5e: (TS28, RT-PCR)
- Slc30a7 (solute carrier family 30 (zinc transporter), member 7): (TS23, RNA in situ)
- Rnf141: (TS23, RNA in situ)
- Ppp1r3b: (TS23, RNA in situ) PMID:21267068
- Myl6: (TS28, RT-PCR)
- 1110059G02Rik: (TS27, RNA in situ); (TS23, RNA in situ)
- Aldh1a3: (TS22, RNA in situ) PMID:14681479
- Fitm2: (TS28, knock-in reporter) PMID:24194600
- Apof: (TS28, knock-in reporter) PMID:24194600
- Acadsb (acyl-Coenzyme A dehydrogenase, short/branched chain): (TS22, RNA in situ) PMID:14681479
- Gan: (TS22, RNA in situ) PMID:14681479
- Smarcc2 (SWI/SNF related BAF chromatin remodeling complex subunit C2): (TS23, RNA in situ)
- Mbnl1: (TS23, RNA in situ)
- Trim24 (tripartite motif-containing 24): (TS23, RNA in situ)
- Cfi: (TS28, RT-PCR)
- Lyl1: (TS23, RNA in situ)
- Dhrs3: (TS22, RNA in situ) PMID:14681479
- Gmps: (TS22, RNA in situ) PMID:14681479
- Trim12a: (TS23, RNA in situ)
- C9orf72 (C9orf72, member of C9orf72-SMCR8 complex): (TS28, knock-in reporter) PMID:24194600
- Ackr4: (TS28, RT-PCR)
- Irx2: (TS23, RNA in situ)
- Ugdh: (TS22, RNA in situ) PMID:14681479
- Aurka: (TS28, knock-in reporter) PMID:24194600
- Zc3h8: (TS23, RNA in situ)
- Hoxd3: (TS28, RT-PCR); (TS23, RNA in situ)
- Mrpl18: (TS28, knock-in reporter) PMID:24194600
- Ptprd: (TS22, RNA in situ) PMID:14681479
- Sema3a: (TS22, RNA in situ) PMID:14681479
- Elovl6: (TS22, RNA in situ) PMID:14681479
- Rcbtb1: (TS23, RNA in situ)
- Ripply3: (TS22, RNA in situ) PMID:12466854
- Pou1f1: (TS23, RNA in situ)
- Nme1: (TS22, RNA in situ) PMID:14681479
- Pigm: (TS28, knock-in reporter) PMID:24194600
- Zfp28 (zinc finger protein 28): (TS23, RNA in situ)
- Fzd1: (TS23, RNA in situ) PMID:21267068; (TS28, RT-PCR); 1 more
- Nab1 (Ngfi-A binding protein 1): (TS23, RNA in situ); (TS23, RNA in situ) PMID:21267068
- Tut7: (TS23, RNA in situ)
- Camk2g: (TS22, RNA in situ) PMID:14681479
- Tpd52: (TS23, RNA in situ) PMID:21267068
- Rnf13: (TS28, knock-in reporter) PMID:24194600; (TS23, RNA in situ)
- Irf8: (TS23, RNA in situ)
- Hoxb6: (TS23, RNA in situ); (TS28, RT-PCR)
- Cyld: (TS23, RNA in situ) PMID:21267068
- Zbtb8b: (TS23, RNA in situ)
- Zfp354b (zinc finger protein 354B): (TS23, RNA in situ)
- Ckmt1: (TS22, RNA in situ) PMID:14681479
- Tmprss13: (TS28, RT-PCR)
- Gpc3: (TS23, RNA in situ)
- Spin1: (TS28, knock-in reporter) PMID:24194600
- Elf4: (TS22, RNA in situ) PMID:14681479; (TS23, RNA in situ) PMID:21267068; 1 more
- Fgfr4: (TS22, RNA in situ) PMID:14681479; (TS23, RNA in situ)
- Wdhd1: (TS28, RT-PCR) PMID:33716172
- Tmem54: (TS22, RNA in situ) PMID:14681479
- Tbx15: (TS23, RNA in situ)
- Prox1: (TS23, RNA in situ)
- Fam114a2: (TS22, RNA in situ) PMID:14681479
- Srcin1: (TS28, knock-in reporter) PMID:24194600
- Rffl: (TS23, RNA in situ)
- Etfb: (TS22, RNA in situ) PMID:14681479
- Flot1: (TS22, RNA in situ) PMID:14681479
- Neurod2: (TS23, RNA in situ)
- Penk: (TS22, RNA in situ) PMID:14681479; (TS28, RT-PCR); 1 more
- Kat6a: (TS23, RNA in situ)
- Muc15: (TS27, RNA in situ); (TS23, RNA in situ)
- Pou3f4: (TS23, RNA in situ)
- Prpf18: (TS28, knock-in reporter) PMID:24194600
- Emilin1 (elastin microfibril interfacer 1): (TS28, RT-PCR) PMID:14996434; (TS24, RNA in situ) PMID:12475644; 1 more
- Gstz1: (TS22, RNA in situ) PMID:14681479
- Rras2: (TS28, RT-PCR) PMID:22535521
- Mid2: (TS23, RNA in situ)
- Get1: (TS28, knock-in reporter) PMID:24194600; (TS22, RNA in situ) PMID:12466854
- Sele (selectin, endothelial cell): (TS28, RT-PCR)
- Hspa1l: (TS28, RT-PCR)
- Marcksl1: (TS22, RNA in situ) PMID:14681479
- Gpam: (TS22, RNA in situ) PMID:14681479
- Ptpdc1: (TS28, knock-in reporter) PMID:24194600
- Fbp2: (TS28, RT-PCR)
- Six4: (TS23, RNA in situ)
- Dld: (TS22, RNA in situ) PMID:14681479
- Pdgfra: (TS28, RT-PCR) PMID:30654933; (TS28, immunohistochemistry) PMID:23499552; 3 more
- Ajap1: (TS28, knock-in reporter) PMID:24194600
- Efnb2: (TS25, RNA in situ); (TS23, RNA in situ) PMID:21267068
- Shox2: (TS23, RNA in situ)
- Zfp46: (TS23, RNA in situ)
- Nr3c1: (TS28, RT-PCR) PMID:30698747; (TS23, RNA in situ)
- Cdx2: (TS28, RT-PCR)
- Bloc1s2: (TS28, knock-in reporter) PMID:24194600
- Tjp2: (TS23, RNA in situ); (TS27, RNA in situ)
- Npepps: (TS22, RNA in situ) PMID:14681479
- Foxj3: (TS23, RNA in situ)
- Dsc2: (TS28, RT-PCR); (TS23, RNA in situ) PMID:21267068
- Dixdc1 (DIX domain containing 1): (TS28, RT-PCR) PMID:15857680; (TS28, northern) PMID:15857680
- Rbm4b: (TS28, knock-in reporter) PMID:24194600
- Camta2: (TS28, knock-in reporter) PMID:24194600
- L3mbtl2: (TS28, northern) PMID:22770845
- Glrb (glycine receptor, beta subunit): (TS22, RNA in situ) PMID:14681479
- Hsd3b7: (TS23, RNA in situ) PMID:21267068
- Carmn: (TS28, knock-in reporter) PMID:34694145
- Cd9: (TS23, RNA in situ) PMID:21267068
- Adra2a: (TS28, knock-in reporter) PMID:24194600
- Arsk: (TS28, knock-in reporter) PMID:24194600
- Gde1: (TS23, RNA in situ) PMID:21267068
- Gata2 (GATA binding protein 2): (TS28, RNA in situ); (TS23, RNA in situ); 3 more
- S100a10: (TS23, RNA in situ) PMID:21267068; (TS22, RNA in situ) PMID:14681479
- Grid1: (TS28, RT-PCR)
- Limd1: (TS23, RNA in situ)
- Acadl: (TS23, RNA in situ) PMID:21267068; (TS22, RNA in situ) PMID:14681479
- Cpb2: (TS22, RNA in situ) PMID:14681479
- Pdgfa: (TS28, knock-in reporter) PMID:25166724; (TS28, RT-PCR)
- Fas: (TS28, RT-PCR); (TS23, RNA in situ)
- Plxna2: (TS23, RNA in situ)
- Wnt5a: (TS28, RT-PCR)
- Slc8a1: (TS27, knock-in reporter) PMID:12502569; (TS22, RNA in situ) PMID:14681479
- Cep97: (TS28, knock-in reporter) PMID:24194600
- Cdk6: (TS28, knock-in reporter) PMID:24194600
- Lmnb1: (TS28, RT-PCR)
- Nfil3: (TS28, knock-in reporter) PMID:24194600
- Zfp92 (zinc finger protein 92): (TS23, RNA in situ)
- Sars1: (TS28, knock-in reporter) PMID:24194600
- Jak1: (TS28, RT-PCR)
- Ube3b: (TS22, RNA in situ) PMID:14681479
- Thbs4: (TS28, RT-PCR)
- Hhip: (TS23, RNA in situ) PMID:21267068
- Ttc22: (TS23, RNA in situ) PMID:21267068
- Zc3h3: (TS23, RNA in situ)
- Arg1: (TS28, RT-PCR)
- Zfp53: (TS23, RNA in situ)
- Cad: (TS22, RNA in situ) PMID:14681479
- Pbk: (TS22, RNA in situ) PMID:14681479
- Prom2: (TS28, knock-in reporter) PMID:24194600; (TS23, RNA in situ) PMID:21267068
- Chp1: (TS23, RNA in situ)
- Tmtc2: (TS23, RNA in situ) PMID:21267068
- Kctd13: (TS23, RNA in situ) PMID:36196997
- Cxcr3: (TS28, RT-PCR)
- Lrig2 (leucine-rich repeats and immunoglobulin-like domains 2): (TS25, RT-PCR) PMID:25145936; (TS27, western) PMID:30885509; 1 more
- Mkx: (TS23, RNA in situ)
- Stx16 (syntaxin 16): (TS28, knock-in reporter) PMID:24194600
- Sema7a: (TS22, RNA in situ) PMID:14681479
- Cnot7: (TS28, western) PMID:21741365; (TS23, RNA in situ)
- Fyn: (TS22, RNA in situ) PMID:14681479
- Arid1b: (TS22, RNA in situ) PMID:14681479
- Nf1: (TS28, RT-PCR)
- Abhd17c: (TS23, RNA in situ) PMID:21267068
- Psmc6: (TS28, knock-in reporter) PMID:24194600
- Chd1l: (TS23, RNA in situ)
- Fbxo30: (TS28, knock-in reporter) PMID:24194600
- Dlk1: (TS22, RNA in situ) PMID:14681479
- Setd6: (TS28, knock-in reporter) PMID:24194600
- Ilk: (TS28, RT-PCR); (TS28, knock-in reporter) PMID:24194600
- Hoxa9: (TS23, RNA in situ)
- Krt5: (TS23, immunohistochemistry); (TS25, immunohistochemistry) PMID:39798644; 5 more
- Bmp7: (TS28, northern) PMID:1715687
- Klf7: (TS23, RNA in situ)
- Mapk13: (TS23, RNA in situ) PMID:21267068
- Bcl2l12: (TS28, knock-in reporter) PMID:24194600
- Nkain4 (Na+/K+ transporting ATPase interacting 4): (TS22, RNA in situ) PMID:14681479
- Llgl1: (TS22, RNA in situ) PMID:14681479
- Nr1i2: (TS23, RNA in situ)
- Nhlh2: (TS23, RNA in situ)
- Mgst1: (TS23, RNA in situ) PMID:21267068; (TS22, RNA in situ) PMID:14681479
- Ikbkg: (TS23, RNA in situ)
- Itgb4: (TS28, RT-PCR)
- Enpp2: (TS22, RNA in situ) PMID:14681479; (TS23, RNA in situ) PMID:21267068
- Ube2h: (TS28, RT-PCR)
- Cul4a: (TS28, knock-in reporter) PMID:24194600
- Erh: (TS22, RNA in situ) PMID:14681479
- S100a16: (TS23, RNA in situ) PMID:21267068
- Xdh: (TS28, RT-PCR) PMID:27914912
- Hmga1b: (TS23, RNA in situ) PMID:21267068
- Gprc5a: (TS23, RNA in situ) PMID:21267068
- Nudt14: (TS28, knock-in reporter) PMID:24194600
- Irs1 (insulin receptor substrate 1): (TS28, RT-PCR)
- Dnajb12 (DnaJ heat shock protein family (Hsp40) member B12): (TS28, knock-in reporter) PMID:24194600
- Msmo1: (TS22, RNA in situ) PMID:14681479
- Stk16: (TS28, knock-in reporter) PMID:24194600
- Ak3: (TS22, RNA in situ) PMID:14681479
- Ptk2: (TS28, RT-PCR)
- Efna1: (TS22, RNA in situ) PMID:14681479
- Kat2b: (TS23, RNA in situ)
- Hgd: (TS22, RNA in situ) PMID:14681479
- Abcd3: (TS22, RNA in situ) PMID:14681479
- Pbx1 (pre B cell leukemia homeobox 1): (TS23, RNA in situ)
- Suox: (TS22, RNA in situ) PMID:14681479
- P3h1: (TS28, knock-in reporter) PMID:24194600
- Itgb6: (TS23, RNA in situ) PMID:21267068
- Crat: (TS22, RNA in situ) PMID:14681479
- Esrp2: (TS23, RNA in situ) PMID:21267068; (TS23, RNA in situ)
- Ctdsp2: (TS23, RNA in situ)
- Bex2 (brain expressed X-linked 2): (TS23, RNA in situ) PMID:21267068
- Bbs10: (TS28, knock-in reporter) PMID:24194600
- Pip4k2c: (TS28, knock-in reporter) PMID:24194600
- Sertad4b: (TS22, RNA in situ) PMID:14681479
- Stat6: (TS23, RNA in situ); (TS23, RNA in situ) PMID:21267068
- Gmppb: (TS22, RNA in situ) PMID:14681479
- Prpf38b: (TS28, knock-in reporter) PMID:24194600
- Zfand1: (TS23, RNA in situ)
- Cript: (TS28, knock-in reporter) PMID:24194600
- Arid5b: (TS23, RNA in situ)
- Spata6: (TS28, knock-in reporter) PMID:24194600
- Nhlh1: (TS23, RNA in situ)
- Nr1i3: (TS23, RNA in situ)
- Fgd5: (TS23, RNA in situ)
- Mad2l1: (TS23, RNA in situ)
- Cxadr: (TS27, RT-PCR) PMID:21269662; (TS28, RT-PCR) PMID:21269662; 5 more
- Golga4: (TS22, RNA in situ) PMID:14681479
- B2m: (TS28, knock-in reporter) PMID:24194600
- Nr4a3 (nuclear receptor subfamily 4, group A, member 3): (TS23, RNA in situ)
- Fhl3: (TS23, RNA in situ)
- Cdipt: (TS22, RNA in situ) PMID:14681479
- Krtap17-1: (TS28, knock-in reporter) PMID:24194600
- Spats2l: (TS23, RNA in situ) PMID:21267068; (TS23, RNA in situ); 1 more
- Rtn4ip1: (TS28, knock-in reporter) PMID:24194600
- Lbx1: (TS23, RNA in situ)
- Mrpl20: (TS23, RNA in situ) PMID:21267068
- Mir503: (TS22, RT-PCR) PMID:27512039
- Tubb4a: (TS28, RT-PCR); (TS22, RNA in situ) PMID:14681479
- Strn4: (TS28, knock-in reporter) PMID:24194600
- Cnih2 (cornichon family AMPA receptor auxiliary protein 2): (TS22, RNA in situ) PMID:14681479
- Tbx18: (TS26, RNA in situ) PMID:23088431
- Pikfyve: (TS23, RNA in situ)
- Zfp84: (TS23, RNA in situ)
- Rrm1: (TS22, RNA in situ) PMID:14681479
- Tsg101: (TS28, RT-PCR)
- Cops7a: (TS28, knock-in reporter) PMID:24194600
- Wsb2: (TS28, knock-in reporter) PMID:24194600
- Rad21: (TS28, RT-PCR)
- Hnf1a: (TS23, RNA in situ)
- Cfap126: (TS28, RT-PCR) PMID:22153975
- Tead3: (TS23, RNA in situ); (TS23, RNA in situ) PMID:9671946
- Ccnl2: (TS22, RNA in situ) PMID:14681479
- Plagl2: (TS23, RNA in situ)
- Mex3c: (TS23, RNA in situ)
- Itgb2: (TS28, RT-PCR)
- Gsta13 (glutathione S-transferase alpha 13): (TS22, RNA in situ) PMID:14681479
- Ndufb8: (TS22, RNA in situ) PMID:14681479
- Tpp1: (TS28, RT-PCR)
- Epn3: (TS28, knock-in reporter) PMID:24194600
- Hmg20a: (TS23, RNA in situ)
- Nefh: (TS28, RT-PCR)
- Asl: (TS22, RNA in situ) PMID:14681479
- Ifngr2: (TS22, RNA in situ) PMID:12466854
- Plcb3: (TS22, RNA in situ) PMID:14681479
- Coxfa4: (TS22, RNA in situ) PMID:14681479; (TS23, RNA in situ) PMID:21267068
- Cbr1: (TS22, RNA in situ) PMID:14681479; (TS22, RNA in situ) PMID:12466854
- Ihh: (TS27, knock-in reporter) PMID:35765931; (TS23, RNA in situ) PMID:21267068; 1 more
- Flot2: (TS28, RT-PCR)
- Cpsf4: (TS23, RNA in situ)
- Nebl: (TS28, RT-PCR) PMID:36627242
- Ephb4 (Eph receptor B4): (TS28, RT-PCR)
- Dcp1a: (TS23, RNA in situ)
- Lap3: (TS22, RNA in situ) PMID:14681479
- Gusb: (TS22, RNA in situ) PMID:14681479
- Sdha: (TS22, RNA in situ) PMID:14681479; (TS28, knock-in reporter) PMID:24194600
- Rab36: (TS28, knock-in reporter) PMID:24194600
- Gclc: (TS22, RNA in situ) PMID:14681479
- Med11: (TS28, knock-in reporter) PMID:24194600
- Mapkbp1: (TS22, RNA in situ) PMID:14681479
- Rgs4: (TS28, RT-PCR); (TS28, knock-in reporter)
- Plxna1: (TS23, RNA in situ)
- Pfkl: (TS22, RNA in situ) PMID:14681479
- Ebf1: (TS23, RNA in situ)
- Fzd6: (TS22, RNA in situ) PMID:14681479; (TS28, RT-PCR); 1 more
- Arhgef15: (TS28, knock-in reporter) PMID:24194600
- Inf2: (TS28, knock-in reporter) PMID:24194600
- Ppp1r9b: (TS28, knock-in reporter) PMID:24194600
- Tubb5: (TS28, RT-PCR)
- Fzd7 (frizzled class receptor 7): (TS22, RNA in situ) PMID:14681479
- Slc41a1: (TS28, knock-in reporter) PMID:24194600
- Ccdc88c: (TS28, knock-in reporter) PMID:24194600
- Col1a1: (TS28, RT-PCR) PMID:34830270; (TS28, western) PMID:34830270; 1 more
- Klf12: (TS23, RNA in situ)
- Frmd5: (TS23, RNA in situ) PMID:21267068
- Amd2: (TS22, RNA in situ) PMID:14681479
- Limk1: (TS28, RT-PCR)
- Dlx2: (TS23, RNA in situ)
- Eloc: (TS23, RNA in situ) PMID:21267068
- Rdh10: (TS22, RNA in situ) PMID:14681479; (TS23, RNA in situ) PMID:21267068
- Kif4: (TS22, RNA in situ) PMID:14681479
- Ppp3cb: (TS23, RNA in situ)
- Bub1 (BUB1, mitotic checkpoint serine/threonine kinase): (TS22, RNA in situ) PMID:14681479
- Prpf40a (pre-mRNA processing factor 40A): (TS22, RNA in situ) PMID:14681479
- Zfp260: (TS23, RNA in situ)
- Rnf20: (TS23, RNA in situ)
- Pdlim5: (TS23, RNA in situ) PMID:21267068
- Psap: (TS28, RT-PCR); (TS22, RNA in situ) PMID:14681479
- Smad9: (TS23, RNA in situ)
- Ctdspl: (TS28, knock-in reporter) PMID:24194600
- P4hb: (TS28, knock-in reporter) PMID:24194600
- Kif15: (TS22, RNA in situ) PMID:14681479
- Sdhc: (TS22, RNA in situ) PMID:14681479
- Sox10: (TS23, RNA in situ); (TS23, RNA in situ) PMID:22988430
- Skint3: (TS28, RT-PCR) PMID:18408721
- Srd5a1: (TS23, RNA in situ) PMID:21267068
- Adcy4: (TS28, RT-PCR); (TS22, RNA in situ) PMID:14681479
- Dmbx1: (TS23, RNA in situ)
- Prkcg: (TS28, RT-PCR)
- Tmtc4: (TS28, knock-in reporter) PMID:24194600
- Cfap298: (TS22, RNA in situ) PMID:12466854
- Srm: (TS22, RNA in situ) PMID:14681479
- Gnao1: (TS23, RNA in situ)
- Casc3: (TS28, knock-in reporter) PMID:24194600
- Vcam1: (TS23, RNA in situ) PMID:8522070
- Ngf: (TS28, RT-PCR)
- Nuf2: (TS22, RNA in situ) PMID:14681479
- Zfp90: (TS23, RNA in situ)
- Syncrip: (TS22, RNA in situ) PMID:14681479
- A630001G21Rik: (TS23, RNA in situ)
- Twist2: (TS28, knock-in reporter) PMID:24194600; (TS23, RNA in situ); 1 more
- Btbd9: (TS23, RNA in situ)
- Ripk4: (TS22, RNA in situ) PMID:12466854
- Gbp2: (TS22, RNA in situ) PMID:14681479
- Mmp15: (TS22, RNA in situ) PMID:14681479
- Zdhhc16 (zinc finger, DHHC domain containing 16): (TS23, RNA in situ)
- Krt7: (TS26, RNA in situ); (TS23, immunohistochemistry) PMID:16973199; 5 more
- Cphx1 (cytoplasmic polyadenylated homeobox 1): (TS23, RNA in situ)
- Hpgd: (TS23, RNA in situ)
- Lhx3: (TS23, RNA in situ)
- Atrn: (TS28, knock-in reporter) PMID:24194600
- Pdhb: (TS22, RNA in situ) PMID:14681479
- Nid2: (TS23, RNA in situ)
- Zfp454: (TS23, RNA in situ)
- Gdf6: (TS22, RNA in situ) PMID:32737436
- Lhx2: (TS23, RNA in situ)
- Neurl1b (neuralized E3 ubiquitin protein ligase 1B): (TS25, RNA in situ) PMID:19723503
- Mxi1: (TS23, RNA in situ)
- Erap1: (TS28, RT-PCR)
- Edn2 (endothelin 2): (TS28, knock-in reporter) PMID:24194600
- Camk2b: (TS28, RT-PCR)
- Eps8: (TS24, RNA in situ) PMID:14565974
- Pdk1 (pyruvate dehydrogenase kinase, isoenzyme 1): (TS22, RNA in situ) PMID:14681479
- Cerk: (TS22, RNA in situ) PMID:14681479
- Psapl1: (TS23, RNA in situ) PMID:21267068
- Top2a: (TS22, RNA in situ) PMID:14681479

Structure: bladder
The bladder (BL) (TS:22-TS:28) is comprised of urothelium of bladder (subdivided into layers and cell types), lamina propria of bladder (subdivided into layers), detrusor muscle of bladder and surrounded by an outer layer of bladder (subdivided into serosa of bladder or adventitia of bladder). Also includes vasculature of bladder and nerve of bladder. Derived from primitive bladder (TS:19-21). Bladder is also subdivided into regions; bladder fundus and bladder neck (subdivided into bladder trigone and ventral bladder neck). Part of the urogenital sinus and part of the urinary system.
Identifier: EMAPA:18321
Parent terms: part of urinary system; part of urogenital sinus; part of lower urinary tract
Child terms with annotated genes: urothelium of bladder (369); detrusor muscle of bladder (160); vasculature of bladder (48); lamina propria of bladder (136); nerve of bladder (15); bladder fundus (269); bladder wall (48); bladder mucosa (10); outer layer of bladder (79); bladder neck (197)
